Organism: Homo sapiens
Source: miEAA, miRTarBase mature

microRNAs (12):
hsa-miR-10b-3p hsa-miR-1281 hsa-miR-1976 hsa-miR-4279 hsa-miR-4722-3p hsa-miR-498-5p hsa-miR-562 hsa-miR-5697 hsa-miR-6727-3p hsa-miR-6747-3p hsa-miR-6778-3p hsa-miR-6814-5p

microRNA set: MARVELD3
